Organism: Homo sapiens
Source: Enrichr library Jensen TISSUES (part 1 of 4)
Set type: genes or proteins expressed in a tissue or cell type
Resource: http://tissues.jensenlab.org/

Genes (11309):
ADARB2, C1orf185, GSG1L, CASP2, AGTPBP1, RPP25, CD8B, MRPS35, DHRS3, VSTM5, UBTF, UBE2E2, RADX, HECTD2, RSPH4A, RTL3, IL21R, MDP1, MAML3, C15orf40, KBTBD4, SLC38A1, DNAJB12, CHRNA10, CLIP3,
HECW2, TRIM64C, WNT10B, ADAT1, TMED2, TTC13, CEP170B, OR5L1, CA10, CEP290, MRM1, ANK2, EIF1AD, ZFAND2B, OR51Q1, NOMO3, PRDM14, UBXN4, SULT1A4, KTI12, UBE2G1, RAB28, VDAC1, RUNDC3B, ZNF567,
TUBA1B, B3GNT9, ATP13A5, SND1, GATA1, TMEM232, FUT4, ZSCAN4, METTL4, CLEC3A, PIF1, BAIAP2L1, P3H4, SNAI2, AP2A1, SERPINB5, PSAP, ASNS, NUDCD2, ZNF649, POLR2I, CSMD2, CEP57L1, RNF11, PCLO,
HOXA5, CA4, HIF3A, ABCA2, AGTR2, COL15A1, GPR27, MKLN1, TBC1D3F, CDHR4, CNMD, TBC1D13, MARK3, PNRC2, PRKCG, DNAJC28, KANSL2, IL36A, PDE12, MTIF3, POLR1E, HSPA13, PCDHB15, LMBRD1, AVL9,
KLHL34, RGPD1, ELAVL3, KTN1, SLC39A5, ABR, ALG8, CCDC90B, SLC25A5, CNP, BRD9, ZNF8, ZNF569, DIP2B, IDH3G, ARL8A, HSD11B2, SCN2A, RBM11, HSPBP1, TBC1D5, CAPS2, UNC13C, ACTB, EMC3,
OSGIN1, PRDX4, DRAXIN, NDUFS3, AJAP1, CHD3, CTXN1, PLEKHG4, TOM1, GJA5, CCDC122, H1-0, DEFB129, GABRB1, MCMBP, C7orf57, ATP6V1G1, IFNA6, POMGNT1, NECAP2, APEH, MEAK7, UXT, BCR, TRIM67,
TGFB1I1, PPP6R2, DNAJA3, TMEM221, CCDC178, GPR21, TSPAN2, AP1S1, SUPT5H, ANO4, LZTS3, ZNF266, COA1, CTAGE4, ETHE1, PRTN3, LDB1, DHPS, ARMC5, ACTL8, PADI3, NBPF4, PLA2G4A, CCDC34, NUTF2,
TIGAR, OXER1, TRIO, LRRC43, TLR7, ILKAP, VDAC2, AMT, HDAC3, SYT8, NXPE2, EARS2, CETN3, IGSF10, POU3F4, CD164, RGS3, C1orf74, BCL7A, STAT2, KCNAB2, TOP1, SPATA31F1, CLASRP, KM-PA-2,
KIF21B, BHLHE23, ADCY9, PTPRU, RBP4, CYP39A1, ATXN1, PCSK5, ELP3, PCYT1B, H3-5, NOP58, KCNC4, MEOX1, NDUFAF7, XYLT2, PSME4, CPM, CPNE3, FMR1, MGA, PCSK4, MAEA, TMEM229A, REG4,
PANK4, NMUR2, RALGAPB, VAPA, PSMD1, RETREG2, CLPSL2, PC, OCIAD1, CCSER1, TSLIG3C, OLFML2B, DOCK6, ARHGEF12, LOC101059935, OLA1, PPOX, CSK, FKBP8, CACTIN, SDSL, GARIN5B, PYHIN1, BRMS1, DLG2,
SPRYD3, DOCK9, SLC38A10, SESN3, ABCC3, SGF29, EIF3A, C1orf116, TNFRSF21, HDAC4, RHEX, CABP1, ADCK2, PTHLH, ARHGAP21, KIF20B, POLR2H, TM9SF3, RBM25, ZC3H3, WBP1, USP1, CAPZB, TBCB, NIPBL,
SERAC1, NLRP2, NDUFS6, ZNF471, PLEKHA1, RBBP9, RNF130, SERPINB6, ADAT3, TH, SBSPON, RPL28, NSD2, PNMA8A, RUBCNL, HDAC2, NMNAT1, UTP4, INSR, NCSTN, CASP6, LMNTD2, KLHL41, AARS1, MIMS1,
TERB2, EPC2, VPS9D1, VKORC1L1, CCDC141, NLRP4, ATP1B2, SYT7, GANC, ADD3, ZNF320, TCF3, SLC18B1, FAM204A, TRMT2B, LAMA3, GATC, COLEC10, SOWAHC, MMGT1, ABCF2, NDST1, AKT1S1, ATP2A3, EDARADD,
CCDC198, CYRIA, FAR1, PALB2, CSNK1G1, CRADD, TBC1D8, FLRT1, PINK1, DPF1, FOXD4L4, BRD4, DAND5, PTGES3, PIGL, NHEJ1, KHK, POLR2G, LDHA, ZC2HC1A, SNIP1, TASOR2, KCNMB2, NECTIN1, ZNF816,
UBE2H, YWHAQ, SENP6, PDE1A, BPNT1, PGAP3, ITIH5, SARDH, ENOX2, PSMA5, FSIP2, RABEP2, SOX8, TCP11L2, TIFA, SEC24D, PGAM1, TGM5, NRBP1, TOB2, ATRIP, HERC2, RAB30, CLEC4E, ZKSCAN3,
NDUFB1, ZNF607, PEX3, PP13004, SORT1, DPP7, TRPA1, SAMD14, SORBS1, BTG2, COPS3, WASF2, LTN1, NDUFA8, H2AC1, ADAMTS6, RHBDD2, LMTK3, MAGEA1, ZNHIT3, GPR132, KIR3DX1, KDSR, CASP4, HOOK2,
GSTO2, PRICKLE4, CEBPB, MTUS2, CNOT8, SSR1, ZNF618, RFX3, TMEM25, UTRN, PEX6, SH2B2, KLHL7, KMO, CLNS1A, NANOS2, CNTNAP3, RBM19, INTS13, MSL1, TRIM25, CAPN5, UBAP2L, TMTC1, DEGS1,
IL17RC, ANGPTL1, S100PBP, POMGNT2, ARVCF, KLHDC3, IRAK4, GCNT7, CFL1, ARHGAP29, PCBP2, PRRC2A, CYP4F2, GNL3L, SFT2D1, HFM1, DNM2, SDAD1, ZNF512B, MAGT1, RTN1, TANGO2, RCOR2, ACTRT3, GPRIN1,
ACKR3, RAB1A, TDRD10, PLCD3, PAWR, RESF1, TMEM150A, NPB, PPP1R35, GCSAM, POR, PIGN, FHIP2A, BORCS7, JAG1, RPLP2, MINAR2, SFR1, PDRG1, ZNF326, LIG4, KCNA6, GALNT3, TSFM, RGS11,
DOCK3, BDH1, APLF, CYB5R4, DYNLRB1, PHF2, ACOX3, COA4, ZNF579, SAT2, EXTL3, AGRN, ATXN7L2, ELP6, ARF1, H2BC21, PHF21A, ADIRF, ACOX1, H2BC17, OGFOD2, EPG5, BTN3A3, TIMM13, C11orf52,
TRAPPC14, MAN2A2, CCK, TRAPPC13, VPS13C, ASRGL1, Q9P184, WDR47, CAMLG, USP44, BRD8, MMP8, RIBC1, FBXO31, ZNF467, CLVS2, MEF2C, NTRK1, MYO3A, TRMT1, DTHD1, UQCRFS1, TBC1D14, EIF5A2, IL1A,
B9D2, OR5T3, LGI2, EPOP, NLRP8, CACNA1E, MYCBP, PFDN5, PRPF19, SPARCL1, CD300LG, DNAJC21, MAP2K2, DLD, DNPH1, RPE, PYCR1, UBXN7, UFC1, CEP126, F2Z352, RCCD1, OSGIN2, ZDHHC17, SAXO5,
DNAJC2, SOST, SCO1, FRG2C, NRBP2, OXSR1, NTF3, GLTP, TBC1D9B, FAT3, CKAP4, GCG, TUT7, RP1-241P17, TGOLN2, ZMYM5, S100A16, SRD5A1, TNN, ZBTB49, NBAS, PPIE, RTP3, CAPN15, STPG4,
E2F1, PSMB4, CCL4, FMC1, COPE, ADAM22, CR2, LMF1, GRB7, ITGAX, DGAT2, TMEM168, EXOC3, CPNE5, MSH6, SIN3B, LUZP1, PYY, LOC100506127, PRKRA, ACOT1, HDGFL2, ZNF799, UVSSA, ARHGAP39,
SKP1, CACNG5, LAMP2, RNF133, ARMC7, RAB31, IL15RA, LIF, FKBP5, SHC1, GABRA1, ATP2C1, SEC22C, PRMT9, EMC1, PSME1, SEC23IP, NR1H4, TOMM6, CDH26, FAM229B, IFT27, PTPRQ, CHRNA7, CETN1,
ADTRP, SLC16A3, TAF4B, IFNA7, REPS1, ECT2L, ZNF800, CRABP2, ZNF71, ZNF397, LANCL2, KDM3B, GRIK3, ZBTB35, SCYL2, MSX1, SLC9C2, OSBPL5, AFG3L2, LRRC66, BMS1, HYLS1, CES4A, FREM2, CLCA4,
GGA1, TTC9C, TMED5, MRPL36, PKD2L1, BUD23, ARSA, CLPB, LINC01549, NYAP1, CCDC28A, ADAMTS18, PHACTR4, POTEF, LGALS9B, AGK, SRSF1, ZNF24, SCGB1D2, NT5C, NET1, PLOD2, CES5A, IFITM3, ABCC10,
ATXN10, IRX6, MAPK8IP1, RPS6KA6, HOMER1, B4GALT7, TAF15, THRAP3, LGALS1, GRXCR1, RPS3, PCNX4, CCDC92, USP40, ACADM, DENND6B, LRIT3, C9, UBAP1, CASC3, TFR2, SYVN1, TENM1, ERCC3, B3GAT2,
RMDN2, LRGUK, CDC20B, CRAT, PIAS4, ANKRD20A4P, MAN1A1, SRSF11, SLFN5, PLAAT2, CAP2, HDDC2, DNAJA4, TCP10L, MTBP, YY1, NMT2, DYRK2, DRICH1, POLR2J3, DIAPH2, CFAP47, ANK1, NDUFB11, SQOR,
SKOR1, ARHGEF10L, BBC3, KMT5B, RHOBTB3, SFMBT2, TDRP, ARL5A, LEP, GMEB1, MRPL23, PKD1L1-AS1, ANXA10, NAGA, ALG1, SCLY, ESCO1, TMEM242, ARL8B, F5H7K9, KPNA1, DDX23, HNF4A, CBFA2T2, UNK,
HRNR, GOLGA8Q, CD3E, ZNF146, NPTX2, CPXCR1, CERS5, HELT, KANK1, CDYL2, AHSA2P, CTDSPL2, TMEM234, NXPH1, PRDX3, LDAH, FAM3C, SLC50A1, TUT4, MANEA, ERBB3, GSTM5, ADCY10, DCTN5, TIGD3,
GALC, CCDC59, PNLIP, CCDC78, LAYN, DUS2, PALS2, SAT1, EIF2AK4, SLC27A3, DCTN3, LRRN4, C17orf67, C1orf162, CFAP107, KLF1, PIP5K1A, RELN, ANKRD24, TRIM52, RAD17, PI4K2B, CHMP5, BECN1, ZNF251,
TFE3, NPPC, BLZF1, TACC1, MOK, HSD17B6, KRT76, SUPT6H, ZNF782, KLK14, CARM1, FAM117B, PTGS1, TIMM10B, HSCB, DPF2, UCKL1, TMEM123, CDH23, PLPPR5, MAP1B, PTPRN2, SLC29A2, GRAP2, CFAP70,
TAF12, TMEM200A, FARSB, ASMTL, RALY, ANKRD11, PLAAT5, AARS2, TDRKH, SPMIP3, HAS3, GLE1, NLN, DEFB133, FOXP4, EMC6, HEATR1, TOR1B, KCNH7, NOAZFP, CD1B, SDCBP, ARID5B, JAZF1, ATP13A1,
LIG1, PCNX2, SHANK3, CENPU, RDH13, CNOT6, ZNF174, TSLIG3A, DACH2, TFG, EIF3C, CTNNA3, DIO2, SLAMF9, PTGR1, UTP3, ISG15, UCP2, NHLRC3, TNFSF15, SCARA5, NUFIP2, VKORC1, WBP11, ZNF487,
SMAP1, RUNX2, SKIDA1, GP9, SRSF4, VPS13B, C1QA, CFAP144P1, C5orf22, IKZF3, ZNF766, ACTA2, GNPTG, NFAM1, G3BP1, CYCS, MXI1, STOML1, SNAP25, TXLNA, PDLIM5, MYMK, PTPN14, FUNDC2, AKAP7,
RGL1, ZRANB2, DGKZ, MSL3, ANKRD49, SP1, GJC3, ERMAP, SRSF2, UPK1B, NDUFB9, C2orf66, CEP350, TNC, MYO1A, MTRF1, ZNF709, DCAF4L2, ATP8B1, BEND6, CAMP, CSRP1, MAK16, PCCB, UNC93B1,
OR4M1, TRIM61, SAMD7, PSMB1, HSPA2, ATP9A, CATSPERG, ACTMAP, GGT6, EFCAB7, PPP1R1B, DDX3Y, MCCC2, BIRC7, MTCL2, TSACC, SLX9, TNKS, IZUMO4, HSPB2, TMEM107, ANKRD10, KANK4, CRABP1, XG,
GMFG, THUMPD3, MAP3K7, XKR6, M1AP, RC3H1, DYDC1, RWDD1, STAG3, LYRM9, RNF43, HPF1, KNSTRN, NIT2, LIN52, RALYL, TEX2, PARP2, TMEM38B, SPINK6, ODAD3, CCDC57, KDELR1, AKAP8, CERKL,
MAPKAP1, C5AR2, ATRX, SAGE1, RANBP3L, SLC46A1, NCKAP5L, FAM209A, AZIN1, PRRT4, IFNA2, SEMA3G, FGF9, OTULIN, MYO1D, BNIP2, ELP5, NUP214, AL592170, CDH2, SIPA1, ITPRID1, PRSS50, ZNF543, MXD1,
NR1D1, IFT88, MUC2, MYRFL, COX11, MYNN, SUGP2, HSD17B12, HSPA12B, TMEM229B, HIBCH, IFTAP, GCLM, BCL7C, PDCL2, WDR49, EXOC3L1, PCMTD1, LINC02868, ELAVL2, HADH, PDE1C, ARHGAP20, MINPP1, RGPD3,
MDH1B, CTSW, PROZ, SGTB, ADAMTS4, ARRDC4, NOP16, OGFRL1, FTCD, AKR1A1, NAP1L3, BAG6, TMC6, PNKD, ROMO1, PDCL3, CARHSP1, PITHD1, NRSN1, FANCC, ASTE1, MED27, LPAR2, MIPOL1, CRLF1,
USP50, CAPN13, CENPT, STX11, APOE, ETNK1, MIF, TROAP, HIVEP1, WASHC2A, EPB41L2, HIPK2, MFAP3, STARD3, CDC123, RNF207, ADAMDEC1, RBM46, PHC1, TP63, SALL2, BCAS3, PRKG2, CCT6B, ANO7,
SEMG2, USP24, DDHD2, NRARP, CTDP1, PKIB, ARL6IP4, PROSER3, SLC22A23, RBM5, C22orf31, A1BG, PRMT2, TUBAL3, PLD5, ANKRD55, CPPED1, PTGR3, CCDC180, SACK1A, TAS1R1, ELL3, GBP7, IDH3B, KDM4E,
NAXE, ACAT2, VIPAS39, CTHRC1, FAM221A, TM2D2, CEP41, VPS37D, CD1D, UCN, SALL4, HAS1, MTRES1, ENPP5, ALDH1A1, NCOR2, HUWE1, TMEM139, SPTLC1, NDRG4, LYPLA1, APLP2, BARHL1, RWDD2A, ACAA2,
SYBU, B3GNT8, GLUD2, EIF4A2, SP3, SLC41A2, SERPINA10, E2F2, RBKS, ACVRL1, SLC38A12, RPUSD3, FAM27B, CD79B, GNB4, DRAM1, SEPTIN2, LRRC15, RAI1, FXYD2, NBPF6, INPP4B, ARHGDIB, PTGES3L-AARSD1, LINC01545,
TAS2R42, FTO, POMZP3, PRSS36, UBE2S, TRPM5, LITAF, DHCR7, MITD1, CEP97, CARMIL3, AMIGO1, SCARF1, ARHGAP5, RNF121, ABCB1, PDZD4, WEE1, KHDC3L, MAPK14, OLR1, SESN2, REPIN1, TBC1D21, CFAP61,
RASAL2, LIPN, C2orf42, XPO1, KIF4A, ITGAM, YOD1, MAD1L1, ZNF624, LSR, GOLGA8N, PAK1IP1, LRRN2, MORN3, RPL26, UBE2L6, APOO, VRK3, LMO4, TMEM9B, NEFM, RESP18, CCDC120, LRPPRC, CTNNA1,
NCAPG2, RBM7, GPT2, MACO1, TRIM73, H2BC7, CPSF6, MXRA8, ERGIC3, INSYN1, ARL3, ARL16, CD44, SAP18, NAMPT, NDRG2, FKBP4, MYT1L, IZUMO2, DCDC2C, PNPLA6, BRPF3, BUD13, AIP, BRWD3,
KATNIP, HEMK1, ARHGAP31, HMGB2, FMNL2, FKBP1A, NLRP3, CCNC, EIF3D, LCNL1, FUNDC1, H1-7, CEND1, ERRFI1, CLIC4, PTS, DNAJA1, FOXP1, HSPA6, ANKRD37, POU2F1, GOLGA6L6, PFAS, MTPAP, S100A10,
AMER3, CLUH, TRAF4, TRAPPC2L, GALNT11, ZDHHC18, TTLL10, PYROXD2, RSPH3, LIN7C, CRY1, SP110, PARP6, SOCS4, KCNQ3, ELOVL5, ADCY8, METTL25, EIF4EBP1, ZNF143, ZNF354C, SMG6, CARD11, SEMA4D, SLC6A20,
ALOXE3, PREX1, XPNPEP1, PCDH8, SATB1, HIKESHI, C9JKK2, PODXL2, MARCHF6, MPRIP, DHFR2, MTRF1L, FAHD2B, RBM22, TADA3, NUDT4, PLB1, F5H2M6, BMP4, RMDN3, GAPVD1, C14orf93, CACNB2, MPHOSPH6, MTO1,
SCUBE1, TMPRSS7, NPAS2, CHST7, MPP3, KIF16B, C3, LRIF1, VRK1, LUC7L2, LOC728741, NFKBID, RIPK1, PCYOX1, MFAP1, CYP24A1, MAP6D1, ZBED3, DPY19L3, CDK14, EPHB2, CCDC170, LRATD2, OTUB1, STN1,
KMT2A, ANKRD13C, YWHAE, IFRD1, SULF2, BCDIN3D, PRAF2, FAM153CP, KLHL11, SDF2L1, ADAMTS2, NCAM2, SRBD1, LMAN2, SMARCA4, RBP7, PPP4R3B, PAQR9, ATAD2, OPALIN, MAPKAPK2, PUM2, CTSS, ZRANB3, MTCH1,
EIF5B, RIF1, PLA2G2A, PLIN3, RFC3, FAM169A, SOX4, CBLB, AURKA, FKBP1B, FABP7, SOS1, HAPLN1, PLXNB3, TMEM163, ITPR1, MAP2K5, MRPL14, IFNA5, WDR35, PLSCR5, SLC15A4, PSMD2, QPCTL, B3GALNT1,
PDP1, ISY1, NYAP2, LIPE, PPA2, COQ10B, BDH2, ACTL6A, GMFB, CXXC5, NAPA, RNF208, SMU1, RAVER1, OLFM2, COX4I1, UROD, MRPL55, NOLC1, EVC, NT5C3A, CDK1, SPX, PHC2, CLDN15,
PRAP1, FUOM, GAB3, NPPA, GMPPB, UQCRH, DHFR, CHRM5, RAC3, PKD1, JTB, PARVG, TBC1D3, SUFU, PRELID2, FLRT3, METAP1, ZSCAN31, DRC8, FILIP1L, CIMIP2A, BAMBI, SDF4, HMX2, ANXA7,
TBX2, FUCA1, PACSIN1, ANKRD29, AP1G1, RNF139, TCP10L2, MOCS1, C10orf95, BCAS1, RPS6KA1, CRTAP, GPR108, MTHFD2, ZNF510, TMC1, PRR25, SART1, ERICH6B, PFKM, MMP25, SFTPB, DDX39A, NLGN1, FKBP15,
ALPK1, CDKAL1, CLEC2D, NDP, TFAP4, NOL6, CALN1, MCM2, IGBP1, SIRT5, TP53BP2, PIAS1, PPP1R12C, HNRNPM, SMAP2, ATM, SLC2A3, RSPH9, PRRC1, PBK, CENPI, ASNSD1, PLA2G2D, TP53BP1, MIS18A,
IRX5, ZBTB37, ZMIZ2, TRIM2, CFC1B, GOLGA7, CFC1, AL583828, SPATC1L, CIMAP1D, MED6, RNF19B, PHF23, RIIAD1, GIP, HS6ST2, ANXA5, GSTA5, FAM153A, ATP1B1, CSNK1E, METTL17, CASKIN1, WDFY3, MARCHF1,
DLX5, SIGLEC9, CCKAR, GRTP1, CCDC50, CEP162, GRAMD1B, CEP85L, E9PPY9, TUBG1, TMEM258, OBSL1, TDRD12, PSMC6, MLH1, ARL6IP1, ZSCAN2, LRRC37A, TBPL2, SERINC4, EXOC6, PPCDC, NUDT14, ZNF200, H2BW2,
MIGA2, CD99L2, STAM2, MED18, JAG2, ESRP2, SCN3B, DUS4L, SIDT1, LHFPL1, SPTA1, RPL17-C18orf32, ACSM5, LAMB1, EDAR, SLC6A17, VPS4A, DLGAP3, PRKCA, TPPP, TRAPPC11, IDH3A, CUX2, EIF4ENIF1, NFIB,
BRAF, EPS15, ZNF623, ITGB1, LAIR1, PLLP, DNAJC27, BGN, COIL, SBF2, CBX5, MRPL2, SFXN3, PNCK, AFG1L, SMC1A, MVB12B, SAMD4A, NANS, ZBTB33, B3GNT5, CBX1, ZNF598, ECI1, SUPT20H,
CAMKV, SLC2A10, TRPT1, THEMIS2, NBPF11, CCDC97, RAI14, PNMA6A, ARL2, CARD8, TIMP3, ARHGEF37, ZNF774, FAM135A, EREG, MYO5C, DCUN1D3, FBXL9P, SAR1B, ICOS, AP4S1, GLT1D1, BET1L, PABPC5, TNFSF18,
KYAT3, ATMIN, SPSB1, KLK5, SERPINF2, CDC6, OR4C5, RAP1A, MPDU1, DDX20, TPST2, UBE2D2, HCLS1, SMIM14, FGF19, RHBDL1, NDUFS5, LAMP1, CFH, FAM111A, ZNF236, NPY, SH2D4B, OR51T1, ATP6AP2,
VASH1, ANKS3, NDST3, HPSE2, MMUT, CCNI, BNIP3, GEN1, CTSD, CUL2, PRKCZ, TEDC1, TMEM245, ALPL, RRS1, TRMT13, HSPA5, ZNF135, OGT, NDUFAB1, FAM135B, PTPRM, STOML3, RTN4, GABRG1,
RABL3, HTR4, FXR1, RIOK3, OCA2, KIF26B, SRA1, IL12A, KIFC2, B8ZZ52, SPAST, KDM5B, SYT12, DNPEP, ZNF263, TPR, ZNF300, GARIN2, CDC23, LRRC70, FARS2, DDX25, KAT2B, NCF4, ACSF3,
SPATA6, PTPN11, ZNF169, NMUR1, SDHAF2, SUPT7L, RRAD, IVD, MRPL48, NCDN, SEPTIN8, NFATC2, CISD2, HPGD, ID2, ENTPD6, SLC9A5, RETREG3, AUTS2, BNIPL, BMP2K, RNF31, LGALS3, STARD6, SMC5,
ATR, CBLIF, NELL2, PARN, IPO4, OR4K1, ZYX, ACTL6B, TCTN1, SLC8B1, GAS7, CFHR1, SPATA33, IPO13, ATP2B4, MMAB, ZNF318, NIPAL3, MCAM, DEDD2, YRDC, PEAK1, SYNJ1, IGFBP6, DPYD,
DMTF1, GNAZ, GOT1L1, FZD5, RTL4, MPZL3, TNRC6A, SYT2, C9orf43, AXIN1, SNAP23, NEIL1, REEP5, CSTF1, CYRIB, FLT3, NUBP2, SPAG7, LRIG2, STX6, GPR149, NDUFA2, TESK2, SHCBP1, SGCA,
NRDC, INPP5D, SAMD12, ZSCAN18, TAFA5, LRRC26, CX3CL1, HTR2C, ZMYM2, TNFRSF19, CALR, ADH5, PHAF1, PITX3, GCSH, POMT2, TSNAX, SMG9, ROBO3, PRMT1, CTAGE8, MAN1B1, TPH2, KPNA7, PPP1R27,
RABEPK, ZNF140, RRAGB, IL22RA2, EMC7, SCLT1, SRRM4, DIS3, FAM13B, AKIRIN1, TBC1D3C, TAF13, L3HYPDH, MAGI3, ZNF805, ASAP1, AGAP2, UBFD1, KIF5C, UPF1, ACACA, DTD2, ZCWPW2, TLE2, NR2F1,
KIF18A, SAXO6, MT1E, KLHL40, SLC25A11, CRHBP, APOBEC3D, OTOGL, RAB11A, NTAQ1, EFCAB13, XYLT1, GRIK2, SIRPB1, CA7, ANKRD2, DNAJC3, FANCI, SPATA32, WDR7, P4HB, RWDD2B, NCOA6, PLAT, NUAK1,
XKR4, EFS, SLC38A6, BBX, ETNPPL, SUGT1, MCOLN2, CCDC171, PPIB, PCSK2, NEUROG2, SLC2A6, SRSF10, TMEM151A, LRP5L, ABCA7, IL15, LGALS12, RAD54L, GALNT5, DOCK7, TRAPPC4, FAM3D, JPH3, NDUFAF3,
TRPM6, RABEP1, INO80C, ACBD3, APLP1, ZSWIM1, MID1IP1, IMPDH1, ABTB1, CARNS1, RPS26, RNF115, RFX1, PP2D1, FRMD3, CFAP299, HTATIP2, GBP3, DNAI4, FOXD4L5, AGBL1, MVB12A, KIF18B, CNBD2, PPP2R5D,
OPRK1, HS3ST2, RNFT2, GPR137C, SDR39U1, NPAP1, ABCF3, PPP1R13B, MSANTD3-TMEFF1, PPIL4, ATF7IP, FBXL17, CLDN7, IGFBP7, ALB, ST8SIA2, C8orf33, SEMA4G, PPBP, CDK2AP1, ACOT13, PLS3, CLIC2, CLPTM1L, IRF8,
C1QTNF4, MYLK3, ARNT2, GTPBP10, DHRS11, ATAD3B, PTPN21, PON2, YBX1, POLA1, FOXJ2, ENTPD5, IFNAR1, MEIOC, PLCD4, CEP20, FGD3, ABCD2, TRIT1, ENTHD1, FCHO2, DYNC1I2, TNFRSF13C, NAV2, ADGRE5,
TRIP12, RALB, ABCC12, LGR4, CHI3L2, NUDT16, MALRD1, LONP1, OAS2, GALNT17, ZSCAN1, HSF2, NDUFA12, ABCA12, SH3GL2, ALDOB, CTSV, KCNK13, REXO1, METTL22, PDLIM7, ARIH1, LYPLAL1, PENK, CEMIP2,
RNF114, IP6K2, NAP1L1, LACC1, CRX, RPL10A, STIM2, BCAN, CBR1, SLC44A5, PAGE4, NPR1, RPL35, POU2AF2, DPYSL4, TARS2, STARD8, TRAM2, PLXND1, GSPT1, EFL1, GFM1, DUS3L, KIAA1958, KLC1,
SLC52A1, ZNF804B, KNG1, KCNK5, ARK2N, UBE2K, NUP93, SOX30, ARHGAP25, SLCO2B1, IFNA14, ZNF226, UBE3C, ZNF770, NUP210, RASGRP4, STK10, LILRA4, DUSP10, B3GALT5-AS1, NT5DC4, CCDC28B, TATDN2, SCG3, BLTP2,
RPLP0, R3HDM4, USB1, STOML2, FAM89B, TTLL6, HDIP1, IRF1, PDIA4, GABRA3, VAMP7, DEFB131A, ZNF20, TREX1, MAGEA8, OBSCN, FTL, DAP, CDKN2D, OLFML2A, FAM187B, TOLLIP, ARB2A, GALP, SHPRH,
Q5VXX5, TMEM78, CCDC184, UQCRC1, ZMYND10, TESK1, NIT1, RNASE7, HECA, SDK1, STMN4, PGC, DYNC1H1, MIDEAS, COX7B, BIN1, MAP2K3, SIRPD, TRIM32, ESF1, PAXIP1, NRDE2, ST6GALNAC6, SHLD1, GSTM1,
P2RY13, NUCLEOLIN, DZANK1, SIPA1L1, TRPC1, PPFIBP1, FLYWCH1, ANKRD16, MED12L, SLC25A17, SNX16, ACSF2, LYRM4, APBB1IP, ASCL3, C1orf167, TPM1, TBCC, ARMC9, KRT73, STAMBP, XAGE5, PRRC2B, CASZ1, KIAA1217,
PFN2, ZNF317, LIPK, PLA2G2E, EPHB3, LMAN1L, RTP4, MGAT4B, ZNF700, POM121L2, TNFSF12, PCDHB8, NACC1, OR5A2, SMYD5, DPH7, MYH2, CCR6, LINC01565, LLGL2, APOL4, TXN, CMSS1, RNF19A, TMEM51-AS2,
ING2, MRPL13, YQ037, NOX1, MEIS1, IL13RA1, TLX2, ATF2, TBL1X, METTL25B, MCEE, PIGZ, DISC1, HMGN5, BACH1, C10orf88, ZBTB44, NGB, CABYR, RIN3, LTV1, PTPRN, SMTNL1, TGM2, COL20A1,
NOL3, SYDE1, NFKBIB, NHP2, GIMAP8, RUSC1, CCNG2, YWHAG, NLRP11, CCDC102B, PLCL2, COPS6, COL1A1, GINM1, DRC12, HSF1, UBA3, CCDC136, MED9, ATG4A, ASCC1, MARCKSL1, KANSL1, GTSF1L, SNX22,
CRTC3, TMEM235, RPGR, BACE2, RAD51, MTPN, HSPA4, MRPS31, APOL2, TOMM22, LIPC, PNP, C1orf35, ZNF155, RANGAP1, SPTB, CIT, MTG1, RAB4A, FAM24A, TTLL9, KCNG1, SRGAP3, EMSY, FBXL4,
ZNF839, PRSS57, TEX47, SLC4A11, IQCH, HMGXB3, DLST, MAGOH, CACNA1G, CT47A12, OXNAD1, SEPTIN1, THAP5, KBTBD7, LINC02907, RRP15, PNPLA7, MRPL53, GJB5, HERC5, CENPB, RNF152, MGAT5, RPL38, USP6,
E7EN36, ZNF322, GPATCH2L, DVL1, STS, FMO4, QRICH2, ACYP2, CCN4, MKI67, COL21A1, BOC, NDUFB3, GBA1, ARHGEF5, CLDN1, NMRAL1, PARPBP, DENND4C, XPOT, OR51B5, ELOA2, CEP19, ATP6AP1, FEN1,
WHAMM, PSMB2, MTMR1, PARP12, FBXO44, EGR3, DSG2, TEX26, CRP, PPM1B, SLC25A21, LRCH3, DYNLT3, PLAA, CRELD1, CATSPERB, KPNA3, ATXN3L, ARPC5, THRB, ADK, TOGARAM1, CDK12, ABCA9, AP3B2,
CYYR1, C8orf82, AURKB, ARL14, NASP, CCNB2, MRPL9, ZRANB1, ELK1, ARHGAP19, TBX19, GABRA4, SPIC, NMB, LRATD1, PSD4, SLC4A9, ALAS2, OTUD3, ZNF384, ADRB1, CCZ1B, DPH6, PLCH1, SPOP,
BBOF1, OCEL1, TMEM98, B9D1, QSER1, NNT, IARS1, NOL8, ZNF526, DYNC1I1, APOBEC2, WFIKKN2, FNIP1, SPTY2D1, PPIL2, KLF6, NRIP3, GKN2, FHIP2B, TMEM67, FCGBP, CT45A2, NEK6, HMG20A, GRIN2C,
FAM227B, TRAF5, ENTPD8, ABHD3, GYPC, ALKAL1, ALKBH2, CALHM1, NLGN3, PRDX2, WDR25, FAM53C, EMC10, NPY4R, NIP7, INPP5B, DYRK4, RBBP4, SLC25A27, AKAP5, NHLH1, PNPT1, DUSP12, PYGL, FAM222A,
SNX4, CFAP263, LRRC7, CELSR3, COX6B1, TUB, BLOC1S6, MATCAP1, SOX17, CSRNP2, PPFIA1, PTPN7, WDR72, TMA7, NPS, DCC, TXN2, CREB3L1, KPNA5, MRPL38, PARP14, WSB2, LHPP, BRF2, BMERB1,
EFCC1, ARRB1, CAND2, SOX11, HSPBAP1, EIF2S1, TMEM62, ATE1, ANKK1, FSAF1, GEMIN6, NDUFV1, PRDM6, NBEAL1, PDC, THOC2, TNFRSF9, GRHL2, CCDC73, NAB2, NXNL1, KRTAP20-3, TGM6, MYDGF, COL6A2,
RBM4B, PEX11B, NCBP2, PTK2B, OSTN, CIB3, TUBD1, DPPA2, NUDT22, RBM41, CCNT1, ZW10, H2BW1, ZNF343, PRPF3, YTHDF2, ZNF683, CARINH, ACACB, RPS4Y2, FAM120B, FAM171A1, VEZT, CDC42EP3, OTUD4,
PPM1J, RFXANK, NSMCE4A, TRIM11, SPIN2B, POMK, NUP85, CCDC91, DTD1, MGME1, DHRS7C, HMGN2, SCN3A, HOXA6, DDX49, DRD2, FAM120A, DNM1, AP2M1, TMEM131, NEUROD1, RCOR3, WFDC10A, ANTKMT, ACSS3,
IPCEF1, RARB, PTDSS2, RAB7A, SAMD9L, RGL3, ATOSA, SLC9A2, NDNF, KBTBD11, EDC3, KCNK6, ODF2, ZNF804A, PABPC4, PLSCR4, ZC3H11D, MROH9, EGLN1, GAD1, PPEF1, YPEL5, IQSEC2, CD200, CFAP410,
GALK2, CUEDC1, FSCN1, CHRD, BRI3BP, KSR1, TOR1A, UBL4A, GINS4, TDRD3, CCDC51, MAP3K8, GATA4, GPR183, CSPG4, PFN1, GFOD1, WDR24, VPS36, GABPB1, IGSF21, CCDC69, ZPR1, PIANP, FGFR2,
DNAI7, PSMD5, MARF1, MTF1, ZBTB34, WNK2, NT5E, PCGF2, HEATR9, SGCG, FXR2, LSMEM1, APOBR, HPS3, TMEM184B, TECPR2, ABCA3, RIBC2, VASP, HAP1, WDR45B, INTS6, KRABD3, AP2B1, CYB5D1,
CAPN12, ANKS6, ABCA10, STRIP1, SEC23B, OPA3, RUSF1, MRGPRD, IFITM1, FADS2, DERL2, PHOSPHO2, ATP6V1A, BEX5, ASPH, GINS2, BUB1, PTPN6, NME3, METAP2, ATP13A2, GRAMD4, NOMO2, RPS29, SYNPO2L,
PSPH, ZKSCAN5, FDX1, FAM227A, GPR143, GABRQ, ZNF672, RAB15, BASP1, IFT57, GPRIN3, DNAJB1, LRRC52, JADE3, MARCHF2, PPIC, PIH1D2, RGS16, OGFOD1, EIF3I, HARBI1, POC5, RHOH, TEP1, DDI2,
CCR4, VPS25, CYB561, PTH1R, SLIRP, FAM3B, VIL1, DNAJC11, NTMT1, DFFB, DIP2C, EVC2, DBN1, MTG2, TOP1MT, CD6, NSG2, SIRPA, SEPHS1, C1RL, KCND3, 61E3, GPX2, CHMP4C, MMP10,
TNFRSF11A, GARIN6, SAE1, EIF1AY, ITGA7, KERA, IL17RB, NSMAF, ASIC2, RGS18, VPS37A, SYTL3, XYLB, SLC60A2, DEXI, AFMID, COQ8B, GNG5, TRAPPC1, LDB2, GGNBP2, BSCL2, BICD2, PTGS2, ETNK2,
ZNF345, SFRP2, RAB3D, JKAMP, OR4K15, NDUFB7, MRPL41, H2AC12, TCTA, SETD9, MNMIP1, GDNF, RGPD8, PACSIN3, KRT83, ST8SIA3, PTPRT, CHMP2A, PPIL3, SMPD1, DHCR24, OR13C3, TUBA3C, NXPE1, P4HA1,
PLA2G12A, OR10R2, NHERF4, PRDM10, COL1A2, GTF2B, RAG2, VIRMA, CDK9, DCLK1, SUCO, RACK1, ZNF354A, RPS6KB1, RPP40, PIWIL1, UBA5, VGLL1, MARCHF8, HEY1, FTSJ3, ZNF511, GJA9, NLRC4, APOLD1,
AKAP9, SMARCAD1, PTPN22, ODF2L, PRRX2, TXNL1, EIF3E, NFKBIE, PTPA, FBXL16, CDC34, LRRC40, ZSWIM9, CRPPA, PCMT1, TAB3, ENY2, WBP1L, ARHGAP28, FZD6, LRRC9, SEMA5B, SLC2A9, ARHGEF28, ATG7,
EIF4E, DHX36, AACS, RHPN1, STK11IP, MFSD8, IRAK1, BOLA3, ASS1, SPECC1, C1GALT1, NALCN, DLG5, POLR1D, NLRP10, GRIA2, CRHR2, DUS1L, CHIA, RAB3C, MSANTD2, RPL18A, PABPC3, SLC26A4, SLC25A42,
MTA3, PCDH1, GALT, SLC9A6, WFS1, PCP4, STK32A, ADGRG3, AFG2B, TUFM, CPSF3, GIPR, TAF8, NSMF, LEFTY2, NFYB, RARG, TMLHE, RNF25, HHLA2, ACTA1, FBRSL1, RSBN1, TNFAIP3, MYO19,
CES1, PPP3R2, PDCD1, CCDC152, MBD1, PAG1, FAM149B1, RYR3, DHX29, RPL5, ATG16L1, MARCHF7, PSKH1, VWA3B, ROBO1, GPALPP1, SKAP2, CCDC40, GPI, SPIRE1, PHF14, HES6, CPNE6, LRBA, DLG4,
SLC26A11, IDE, PTCHD1, PRC1, DEFB119, L3MBTL3, FKBP3, URM1, UBALD2, SH2D6, OR51J1, IL36B, PDE4D, ADAD1, CCL14, HMOX2, DIRAS3, MARCKS, JMJD6, OSTM1, HPS5, TANC2, PDE1B, MARK4, IFT172,
PCIF1, TFAP2B, ZNF37A, PCK2, ARSD, MUC7, EIF4E3, LRP2, CREB1, SBNO1, SERINC5, CALHM3, ITGAE, SDHAF4, DIAPH1, NFRKB, MYL2, ANXA4, UBE4A, SCRN2, PPM1L, ENO1, LINC03042, AMZ1, ADAMTSL3,
NIPA1, DEAF1, ZFP14, DDN, ABI3, MBOAT2, GRIP1, ATRN, BCKDK, NLRP12, RRP36, PRORP, PKMYT1, CDKN2C, VDAC3, FAM222B, PMS2, TTC31, CXCR5, TAF1D, IL17RD, SRPK1, RPS25, BAZ1B, UBR5,
RB1, PRMT7, DDX53, AGAP5, FKBP1C, PIK3R4, MRPL15, STK39, TWSG1, TMUB2, KCMF1, UTP11, DDAH1, FBXO38, CTSB, TRIM36, ZFP42, PALD1, SMARCD1, MS4A7, XRCC1, VEPH1, ABHD13, TOPORS, DAG1

Set: Hippocampus
